Organism: Bos taurus
Source: Gene Ontology annotations
Aspect: biological process
Evidence codes: IBA biological aspect of ancestor; IEA electronic annotation

Genes annotated directly (2):
- ACADSB (acyl-CoA dehydrogenase short/branched chain): involved in, IEA
- PON2 (paraoxonase 2): involved in, IBA

Further genes annotated to more specific terms (164):
A0A3Q1LS03, A0A3Q1LY19, A0A3Q1M4R3, A0A3Q1NNL4, A0ABI0NQ98, AASS, ABAT, ABCD1, ABCD2, ABCD3, ABCD4, ABHD1, ABHD2, ABHD3, ACAA2, ACAD10, ACAD8, ACADL, ACADM, ACADS, ACADVL, ACAT1, ACMSD, ACOT8, ACOX1,
ACOX2, ACOX3, ACOXL, ACSF3, ADIPOQ, AFMID, AGXT2, AIG1, AKR1A1, ALDH1L1, ALDH1L2, ALDH4A1, ALDH5A1, ALDH6A1, ALDH7A1, AMDHD1, AMDHD2, AMT, ASRGL1, ASS1, BCAT2, BCKDHA, BCKDHB, BCKDK, BLMH,
CBS, CDO1, CPT1A, CPT1B, CPT1C, CPT2, CRAT, CROT, CRYL1, CRYM, CYP26A1, CYP26B1, CYP26C1, CYP2W1, DAO, DBT, DDAH1, DDO, DECR1, DECR2, DLAT, DLD, DPEP1, DPEP2, E1BDC8,
ECH1, ECHDC1, ECHDC2, ECHS1, ECI1, EHHADH, ETFA, ETFB, FAAH, FAH, GCAT, GCDH, GCSH, GLDC, GLS2, GLUD1, GLYATL2, GNPDA1, GNPDA2, GOT1, GOT2, GPT, HAAO, HACL1, HACL2,
HADH, HADHA, HADHB, HAL, HDC, HGD, HIBADH, HIBCH, HMGCL, HMGCLL1, HOGA1, HPD, HSD17B10, HSD17B4, IDO1, IDO2, IL4I1, IVD, KMO, KYNU, LDHA, LDHAL6B, LDHB, LDHC, LDHD,
LOC132346346, LOC508916, LOC511425, LOC614208, LOC785193, LPIN3, MAT1A, MCCC2, MTLN, MTRR, NAGK, NOS2, NOS3, NPL, OAT, OTC, PAH, PCCB, PHYH, PIPOX, PPARD, PRODH, PRODH2, PYCR1, PYCR3,
QPRT, RENBP, RIMKLA, RIMKLB, SCP2, SDS, SLC16A3, SLC25A44, SLC27A2, TAT, TDH, TDO2, THA1, UROC1

GO term: carboxylic acid catabolic process
The chemical reactions and pathways resulting in the breakdown of carboxylic acids, any organic acid containing one or more carboxyl (-COOH) groups.
Identifier: GO:0046395
Synonyms: carboxylic acid breakdown; carboxylic acid catabolism; carboxylic acid degradation
Parent terms: is a carboxylic acid metabolic process; is a small molecule catabolic process
Child terms with annotated genes: sulfur amino acid catabolic process (5); aromatic amino acid catabolic process (18); branched-chain amino acid catabolic process (19); N-acetylneuraminate catabolic process (6); leukotriene catabolic process (2); dicarboxylic acid catabolic process (13); monocarboxylic acid catabolic process (76); proteinogenic amino acid catabolic process (70); non-proteinogenic amino acid catabolic process (10)
